Set: Eribulin
Species: Homo sapiens
Database: Enrichr library IDG Drug Targets 2022
Set type: protein targets of a drug or compound
Resource: https://drugcentral.org/

Genes (9):
TUBB, TUBB1, TUBB2A, TUBB2B, TUBB3, TUBB4A, TUBB4B, TUBB6, TUBB8
